Organism: Homo sapiens
Source: Alliance of Genome Resources disease annotations
Evidence codes: IAGP association of genotype and phenotype

Associated genes (1):
- SRRM2 (serine/arginine repetitive matrix 2): implicated, IAGP

Disease: autosomal dominant intellectual developmental disorder 72
An autosomal dominant intellectual developmental disorder characterized by developmental delay, predominant speech delay, autistic or attention-deficit/hyperactivity disorder features, overfriendliness, generalized hypotonia, overweight/obesity, and dysmorphic features that has material basis in heterozygous mutation in the SRRM2 gene on chromosome 16p13.
Identifier: DOID:0061045
Synonyms: intellectual developmental disorder, autosomal dominant 72; MRD72
Parent terms: is a autosomal dominant intellectual developmental disorder
